Organism: Homo sapiens
Source: HGNC gene groups

Members (4):
PGLYRP1, PGLYRP2, PGLYRP3, PGLYRP4

Gene group: Peptidoglycan recognition proteins (PGLYRP)
References: PMID:11461926.
Identifier: HGNC group 1397
